# pantothenate kinase-associated neurodegeneration

Organism: Homo sapiens
Source: DISEASES (Jensen lab), knowledge channel; confidence from 1 to 5

A neurodegeneration with brain iron accumulation that has material basis in autosomal recessive inheritance of mutation in the PANK2 gene on chromosome 20p13.

Genes annotated directly (1):
- PANK2 (pantothenate kinase 2): confidence 5, MedlinePlus

Identifier: DOID:3981
Synonyms: brain iron accumulation type I syndrome; Hallervorden Spatz disease; Hallervorden Spatz syndrome; Harp Syndrome; Hypoprebetalipoproteinemia, Acanthocytosis, Retinitis Pigmentosa, and Pallidal Degeneration; juvenile-onset neuroaxonal dystrophies
Parent terms: is a autosomal recessive disease; is a neurodegeneration with brain iron accumulation; is a movement disease; is a basal ganglia disease; is a Nervous System Heredodegenerative Disorders
